Organism: Saccharomyces cerevisiae S288C
Source: Gene Ontology annotations
Aspect: biological process
Evidence codes: IBA biological aspect of ancestor

Genes annotated directly (2):
- SOR1 (L-iditol 2-dehydrogenase SOR1): involved in, IBA
- SOR2 (L-iditol 2-dehydrogenase SOR2): involved in, IBA

GO term: D-sorbitol catabolic process
The chemical reactions and pathways resulting in the breakdown of sorbitol (D-glucitol), one of the ten stereoisomeric hexitols. It can be derived from glucose by reduction of the aldehyde group.
Identifier: GO:0006062
Synonyms: sorbitol breakdown; sorbitol catabolism; sorbitol degradation
Parent terms: is a D-sorbitol metabolic process; is a hexitol catabolic process
